Organism: Xenopus laevis
Source: Gene Ontology annotations
Aspect: molecular function
Evidence codes: IEA electronic annotation

Genes annotated directly (3):
- ggh.L (gamma-glutamyl hydrolase (conjugase, folylpolygammaglutamyl hydrolase) L homeolog): enables, IEA
- ggh.2.L (gamma-glutamyl hydrolase (conjugase, folylpolygammaglutamyl hydrolase) gene 2 L homeolog): enables, IEA
- apeh.L (acylaminoacyl-peptide hydrolase L homeolog): enables, IEA

Further genes annotated to more specific terms (11):
asrgl1.L, ggt1.L, ggt1.S, ggt5.L, ggt5.S, ggt7.L, ggt7.S, pgpep1.S, trhde.L, trhde.S, XB5764007.L

GO term: omega peptidase activity
Catalysis of the cleavage of non-standard peptide bonds releasing substituted amino acids such as pyroglutamate or cleave isopeptide bonds, such as many deubiquitinating enzymes.
Identifier: GO:0008242
Parent terms: is a peptidase activity
Child terms with annotated genes: beta-aspartyl-peptidase activity (1); pyroglutamyl-peptidase activity (3); gamma-glutamyl-peptidase activity (2); glutathione gamma-glutamate hydrolase (7)
